# positive regulation of stem cell proliferation

Organism: Homo sapiens
Source: Harmonizome dataset GO Biological Process Annotations 2023
Set type: biological process
Association: gene-biological process associations from curated gene annotations
Measurement: association by literature curation

Any process that activates or increases the frequency, rate or extent of stem cell proliferation. (Gene Ontology, GO_2000648)

Genes (17):
PDCD2 PTPRC LTBP2 HMGA2 CITED1 THPO EPCAM HNRNPU GJA1 KDM1A SOX11 KAT7 FERMT2 TERT N4BP2L2 NANOG CCNE1

Link: http://amigo.geneontology.org/amigo/term/GO_2000648
